Organism: Homo sapiens
Source: Enrichr library Rummagene signatures
Set type: gene sets mined from supplementary tables of open-access papers
Resource: https://rummagene.com/

Labelled up (115):
C8orf44-SGK3, CCNQ, CIB1, COL1A1, CTSH, DBP, DDX1, DDX54, DLL4, EAPP, EGF, EIF5A, EIF5AL1, ELOB, EZH2, F2R, FBXL15, FOXP2, FZD8, GDF15, GEM, GMNN, HAS3, HAX1, HCN2,
HEY1, HGF, HK2, HYAL2, INS, JAM3, KCNMA1, KIF1C, LARP1, LDB2, LTBP1, MAPK12, MAPRE3, MED19, MORN4, MYT1, NANOS1, NCK2, NDUFB11, NFASC, NKX2-2, NME1-NME2, NME2, NME2P1, NR0B1,
NUP93, PAPPA, PCBP3, PEX14, PFN1, PHB2, PHGDH, PIN1, POLR2E, POLR2I, PPP1CA, PPP4C, PRDM1, PRKG1, PSMB5, PSMC2, PSMD4, PSME1, RAB26, RGMA, RHCG, RHOD, RIPPLY2, RORB, RPL11,
RPL26, RPL26L1, RPL31, RPL4, RPS14, RPS21, RPS6KA5, RUNX1T1, SERINC1, SERPINE2, SGK3, SLC2A14, SLC2A3, SLC7A7, SLIRP, SLIT3, SNAI2, SSBP3, SUSD4, TAF9, TBL1X, TBL1Y, TCEAL1, TCF7, TEAD3,
TIMM13, TMSB4X, TRAPPC5, TRIM6, TRIM7, TSPYL2, URM1, USP2, VARS1, VEGFB, VWC2L, YBX1, ZFP36L2, ZNF385A, ZNF414

Set: PMC6547541-13059 2019 1713 MOESM2 ESM.xlsx-Betw UP-Unnamed 20
Study: PMC6547541
